Interstitial lung disease-nephrotic syndrome-epidermolysis bullosa syndrome ORPHA:306504
Homo sapiens, Enrichr library Orphanet Augmented 2021

Set type: genes associated with a disease
Resource: http://www.orphadata.org/

Genes (101):
FHL2, EXT1, FLNB, PLK2, SPATS2L, GPR39, SNX7, RHBDF1, TEAD1, NIBAN2, PTPN14, FRMD6, TMEM54, FKBP9, IGFBP6, DCBLD2, SDC4, SH3BP4, EGFR, AHNAK2, MET, TPBG, GIPC1, PSORS1C1, MYOF,
CRIM1, CCN2, CCN1, ERRFI1, SRPX2, PKP3, S100A16, SYDE1, PARVA, ITGA3, LAMA5, CAV2, COL12A1, EPHA2, CPA4, S100A2, SH3RF2, CARD10, ARHGEF28, PLCD3, GPRC5A, AGRN, LMNA, TM4SF1, OSMR,
CD151, GPC1, KRT7, FERMT1, NQO1, LIF, EHD2, PRSS23, PERP, CAVIN1, ITGB4, LAMA3, CHST3, CEP170B, IFNWP19, S100A3, LAMB3, PTPN21, GJB3, KRT80, ALDH1A3, YAP1, SDC1, DKK1, RND3,
THSD4, KIRREL1, TNFRSF12A, AMOTL2, ARSJ, LOXL2, NTN4, FBLIM1, P4HA2, GPX8, GNA11, CAV1, GNG12, BCAR3, BCAR1, MYO1C, LAMC2, WWTR1, CCND1, CD59, AJUBA, HRH1, LAMB1, ITGA2, AXL,
PPIC
